Organism: Sus scrofa
Source: Gene Ontology annotations
Aspect: biological process
Evidence codes: IEA electronic annotation

Genes annotated directly (1):
- MMP9 (matrix metallopeptidase 9): involved in, IEA

Further genes annotated to more specific terms (16):
NEDD4, FKBP1B, KCNE1, PCSK9, NEDD4L, ISCU, MCUB, KCNH2, COMMD1, EPO, HAMP, OSR1, CBARP, UCP2, KCNE5, PLN

GO term: negative regulation of cation transmembrane transport
Any process that stops, prevents or reduces the frequency, rate or extent of cation transmembrane transport.
Identifier: GO:1904063
Synonyms: down regulation of cation transmembrane transport; down-regulation of cation transmembrane transport; downregulation of cation transmembrane transport
Parent terms: is a negative regulation of monoatomic ion transmembrane transport; is a regulation of monoatomic cation transmembrane transport
Regulates: negatively regulates monoatomic cation transmembrane transport
Child terms with annotated genes: negative regulation of iron ion transmembrane transport (2); negative regulation of potassium ion transmembrane transport (5); negative regulation of sodium ion transmembrane transport (4); negative regulation of calcium ion transmembrane transport (6)
